Organism: Aspergillus nidulans FGSC A4
Source: Gene Ontology annotations
Aspect: biological process
Evidence codes: IBA biological aspect of ancestor; IEA electronic annotation

Genes annotated directly (2):
- ANIA_01462 (cytoskeletal protein-binding protein SLA1): involved in, IBA
- sho1 (osmosensor SHO1): involved in, IBA

Genes annotated directly: involved in, IEA (7):
ANIA_08769, ANIA_01093, sey1, ANIA_09149, ANIA_08874, ANIA_05624, sar1

Further genes annotated to more specific terms (129):
ANIA_04416, ANIA_00243, ANIA_04633, ANIA_04045, ANIA_03375, ANIA_03594, ANIA_02056, ANIA_06033, ANIA_09526, ANIA_08059, ANIA_06785, npc2, ANIA_02224, ANIA_11127, ANIA_06375, ANIA_05169, ANIA_10828, ANIA_04997, ANIA_05127, mdmB, ANIA_06515, ANIA_05100, ANIA_06920, ANIA_00657, awh11,
ANIA_03803, sec13, ANIA_06853, ANIA_02877, ANIA_02477, ANIA_01973, ANIA_10701, sam50, tom40, ANIA_08229, ANIA_08179, ANIA_03080, ANIA_10453, ANIA_06897, sec31, ANIA_08793, ANIA_06898, ANIA_05632, ANIA_01771, ANIA_04508, she9, ANIA_02516, atg9, ANIA_03148, atg15,
ANIA_01526, ANIA_00559, ANIA_03061, ANIA_02169, ANIA_05705, ANIA_05224, ANIA_00571, ANIA_06397, ANIA_01105, ANIA_00802, ANIA_03910, ANIA_07310, mdm12, ANIA_04778, ANIA_02011, get3, ANIA_06531, ANIA_09063, ANIA_00706, ANIA_01229, sec23, phb1, ANIA_02419, sfh5, ANIA_05868,
svf1, ANIA_05579, ANIA_00144, ANIA_10622, ANIA_07760, tim13, ANIA_01347, ANIA_06112, ANIA_03131, ANIA_00763, ANIA_04551, ANIA_05724, ANIA_07549, ANIA_00244, ANIA_03709, ANIA_05735, tom70, ANIA_06047, ANIA_02991, mic60, ANIA_04876, ANIA_08257, ANIA_03147, ANIA_00650, skpA,
ANIA_11136, ANIA_08488, ANIA_06614, sly1, ANIA_10878, ANIA_00405, snf7, sec24, ANIA_05625, mmm1, ANIA_03424, ANIA_01365, tim10, ANIA_08248, ANIA_00485, tlgB, ANIA_05951, ANIA_04728, ANIA_08831, ANIA_07165, ANIA_06809, ANIA_07182, aim24, ANIA_07571, ANIA_04406,
ANIA_01161, ANIA_03842, ANIA_06689, get1

GO term: membrane organization
A process which results in the assembly, arrangement of constituent parts, or disassembly of a membrane. A membrane is a double layer of lipid molecules that encloses all cells, and, in eukaryotes, many organelles; may be a single or double lipid bilayer; also includes associated proteins.
Identifier: GO:0061024
Synonyms: cellular membrane organisation; cellular membrane organization; membrane organisation
Parent terms: is a cellular component organization
Child terms with annotated genes: vesicle budding from membrane (17); nuclear envelope organization (14); mitochondrial membrane organization (37); plasma membrane organization (12); membrane disassembly (1); protein insertion into membrane (28); membrane fusion (25); membrane assembly (9); nuclear membrane organization (11); membrane fission (2); endoplasmic reticulum membrane organization (4); regulation of membrane lipid distribution (10); membrane tubulation (1); membrane bending (1); mitotic nuclear membrane biogenesis (2); intermembrane lipid transfer (18)
